Organism: Homo sapiens
Source: DSigDB
Evidence: ChEMBL activity

Targets (2):
- GAA (alpha glucosidase): Potency 5623.4 nM
- GFER (growth factor, augmenter of liver regeneration): AC50 369.0 nM

Compound: olanzapine
